GO term: positive regulation of peptide hormone secretion
Species: Drosophila melanogaster
Database: Gene Ontology annotations
Description: Any process that increases the rate, frequency, or extent of the regulated release of a peptide hormone from secretory granules.
Identifier: GO:0090277
Parent terms: is a positive regulation of peptide secretion; is a positive regulation of hormone secretion; is a regulation of peptide hormone secretion
Regulates: positively regulates peptide hormone secretion
Child terms with annotated genes: positive regulation of insulin secretion (6)
Aspect: biological process
Evidence codes: IMP mutant phenotype

Genes annotated directly (2):
- Gbp1 (Growth-blocking peptide 1): involved in, IMP PMID:26928023
- Glut1 (Glucose transporter 1): involved in, IMP PMID:25101872

Further genes annotated to more specific terms (6):
AdipoR, Akh, JhI-21, Rab1, teq, unc-104
